# POLR2K

Organism: Homo sapiens
Source: miEAA, NPInter precursor

microRNAs (3):
hsa-mir-181c, hsa-mir-181d, hsa-mir-6807
